Organism: Homo sapiens
Source: Enrichr library MAGMA Drugs and Diseases
Set type: genes mapped to variants associated with a trait
Resource: https://github.com/nybell/drugsets/tree/main/DATA/GENESETS

Genes (17):
ACE, AVPR1A, AVPR1B, AVPR2, BDNF, CAMK2B, CYP3A4, DUSP1, E2F1, HSPB1, MAPK14, NPPC, OXTR, PRKD1, SERPINE1, TACR1, THBS4

Gene list: Abdominal Distension
